Gene set: NCI-H748
Species: Homo sapiens
Database: Harmonizome dataset COSMIC Cell Line Gene Mutation Profiles
Description: disease: carcinoma; classic small cell lung cancer (lung primary) (Cell Line Ontology, CLO_0008115)
Set type: cell line
Association: gene-cell line associations by mutation of gene in cell line
Measurement: gene mutation by data aggregation

Genes (838):
BSPRY, SCML4, SLC25A27, DST, TECPR1, OR1J2, CHRNA3, RIMS2, SOWAHB, TMEM143, NXPH1, GOLGA3, TNIP3, OR4A16, MAGEA11, ETFRF1, ATP6V1C1, PCDHGA3, HAUS5, OR4C15, NUP37, UBIAD1, VPS54, PRDM9, GARIN4,
DDX60, L3MBTL1, MYL10, FAM90A20, DRC7, GPAT3, EIF2B3, TLR5, KRTAP4-4, NFX1, ADCY5, NSMAF, SORCS2, TPPP, LAMC1, SAMD3, PEX1, XCR1, CYP2B6, FEZF2, PFKL, CERT1, SCN11A, DNAH3, ARHGEF40,
E2F5, WNK3, C7, PTCHD3, LOC541473, CCL4, OR2T4, KRT82, ZNF816, IL22RA1, XIRP2, HLA-DRB1, HOXC11, PROM1, WNT5B, PSME4, MSR1, OSBP, RB1CC1, PGA5, NLRP11, FANCA, HERC6, FAM47C, TRIM49,
SLC4A9, MYO1G, PRDM13, RSPH4A, CDCA8, LAIR1, COL15A1, ZNF285, KRTAP6-3, KMT2C, MEGF8, PANX3, AFF4, MYO16, EML2, RPA3, TMPRSS15, GFRA2, GALNT14, ELOVL2, MTAP, COL6A6, VCX2, CNTN6, PDE4DIP,
FRAS1, FCRL1, SLC39A10, NDST3, SACK1F, TMEM200B, PMS2, PCBP4, PHF2, HYDIN, SCAMP3, MFSD6L, MLLT10, FBN2, BRIP1, MLH3, CMIP, GBP7, SSH2, RIN2, CMTR1, MCAM, CRYAA, SH3TC1, NID2,
SSC4D, NHS, MAPK15, DCC, ZNF813, ZNF729, MBOAT7, KLHL4, ZNF99, SCFD1, TCHHL1, SGCB, OR2M2, ZNF544, TOM1, LAMC3, GPATCH8, MLYCD, CPA4, MYH7, PGA4, TNFAIP6, DNAH11, KLK1, OTOG,
SIGLEC8, RPS26P3, ZNF521, DZIP3, ODF2L, SLCO1C1, GPSM2, MTUS2, BBS7, LILRB1, DMXL2, CD163L1, ADAMTS15, SYCP1, ARL14, SOX18, RBMX, LRRN2, TDRD9, TTC8, AFF3, NFATC2, FLG, CLSPN, CEMIP2,
ABI3, KDM7A, LCT, NPS, HIC2, CAMK2D, LRRC41, LRP1B, KNDC1, BTAF1, MELK, SERPINA4, PPP1R7, PDGFRB, ATG2A, ADGRG4, B4GALT6, BMP2KL, TTN, VN1R1, TSHR, HEATR1, RAP1GDS1, LTBP1, IL4,
CDH6, RBM25, OR2AG1, ROS1, ANXA2, BGN, PRIM2, ERP44, MUC4, NDUFS2, PCDHB16, INPP5J, EXOSC9, STAM2, CACNA1H, PDZD8, MUC17, ZNF443, KLK3, KLHL33, TIE1, GPNMB, GCC1, LUZP1, TSHZ2,
CDC42BPB, RB1, GLI3, MCF2L, LILRB3, NTMT2, BRINP3, THSD7A, PCDH12, ANO1, SSTR3, SYNE1, GSR, OR2T27, SLC19A3, EPG5, ZSCAN12, SLC6A9, SDK1, ANO7, KRTAP4-2, NPFFR2, KLF10, AHNAK, LILRA6,
FBXO4, CSMD2, RSBN1L, ADAMTSL2, CATSPERB, MRPL32, PLEC, BEND4, FCRL4, OR1S2, CTNNA2, OTOF, NOL4, TACR1, CUL7, KDM4E, PRDM2, VRTN, TMEM132C, FAM135B, SLC4A7, MUC16, AMPD2, SPTBN4, OXR1,
TBX18, ADGB, UBXN2B, CEP131, GBP5, MORC1, TRPM1, CEP120, KLHL14, DYNC2I1, ZNF534, POU6F2, SLC26A3, GFPT2, ADAMTSL3, CADM2, IL7R, AGPAT2, RXFP4, OTUB2, ARHGAP18, COBL, DSEL, KIR2DL4, PARP8,
GPR143, RPS6KA6, NLE1, ODF2, SLC30A4, GOT1, MS4A5, AKAP12, ANKRD30A, GRM1, VWA3B, ARL10, LRRC4B, SULF2, NADK, ZNF736, ILDR1, DMBT1, PAQR7, NRAP, FAT4, STXBP6, TMPRSS12, NEUROD6, SYNE2,
PEDS1, CALHM3, MPEG1, ETV3, MAP3K15, COL5A3, DGKD, DNMT1, RPS6KA1, ZNF385D, CNBD1, UTRN, TMEM163, DAPK1, PPARGC1A, AMBP, ATP1A2, KIF4B, TAF4B, GATA2, LY96, ANK2, SLC25A36, CIB3, RAD51AP2,
LIMK1, PEG3, DSE, HMCN1, WAPL, FKBP6, BOD1L1, IPO8, PRX, DCAF13, CIT, SWAP70, HDC, CEP104, TTYH2, IL18RAP, NAV3, BCR, DNAH5, SALL2, SPATA31D4, PCDHA2, NUMA1, HDAC6, RASGRP2,
UGGT1, ZYG11A, SIPA1L2, MAP4K4, DCSTAMP, SLC22A11, UTP6, ODAD1, ADCY9, MYO7B, ELOA2, CCT8L2, ICE2, LRRC71, SIGLEC7, NLRP10, PCNX1, CTAGE1, ZNF202, AKAP3, ST8SIA3, DNAH9, SYNCRIP, MGA, DEFB110,
STRIP1, MICU3, NEU3, SPATA31D1, SP3, OR5T2, ASB4, OR5J2, ZNF80, NOLC1, MATK, HOXA1, PRKDC, SCN1B, FBN1, OR1E2, C8A, ZNF398, AGO4, SOCS7, ZNF608, ADAM32, ERICH1, PLCB3, ZFR2,
PLOD2, OR4C6, ABCA1, KDM5A, CCDC88C, BTRC, DMPK, SLC26A9, RBKS, FGA, ANK1, FMN2, ICE1, ATG9A, ITGAL, LIAS, CNTLN, LILRB4, ADGRA3, USH2A, CTRC, CCN6, IL38, PKD1L1, SPATA31A6,
OR2K2, ZP1, EYS, SPOCD1, RTN2, RASA1, TFDP3, TOR1AIP1, ATN1, DNAH8, SYNPO, NELL2, TP53, PSMD4, ROCK1, NUDT22, SLC4A4, PASK, ACTN2, CYP2C9, CCDC148, GAS2L2, CCDC30, ITGA6, LIPG,
MYH2, CNNM3, SLA, RPSA, KRTAP4-8, MTNR1B, PANK1, KDM4A, SPNS2, OR4C3, HS3ST5, SACS, DIS3L, OR6B3, ABCG2, TMEM132D, ZIM3, TMEM92, DYM, TBC1D4, SIGLEC15, HNRNPL, WDR72, CCL18, MDGA2,
OR5AS1, DDB1, PPM1K, BICRA, CCDC74B, KIF18B, FBLN5, SLC12A5, PTGDS, ARID3C, ZNF462, CLEC4F, CYP2A7P1, G3BP2, CROCC, EXOC2, REST, CD1C, CCDC15, CLGN, WDFY3, FMNL3, SAMD11, DNAJC25, SLC9A4,
STXBP5, ZNF541, IQCN, BSN, MYO9A, E4F1, SOCS6, TMEM196, CORO7, MGRN1, NLRP1, GLYATL2, KHDRBS2, ITGAX, NDUFA3, DNAH14, KCNB2, NSL1, EPN3, CSMD3, OR2T6, KCNN2, OFCC1, COPB2, GALNT8,
PCDHB15, UGGT2, CYP2D6, NLRP3, PLP1, PCDHGA7, CUBN, PKHD1L1, LUZP2, AEBP2, MNT, CHD1L, ENC1, GTF3C1, VSX2, NDST4, RERGL, PIDD1, MADD, DISP1, ANKS1B, PCDH17, SERPINB5, NFE2L2, VNN2,
NIPAL1, MAP3K1, CEP78, MKI67, EHBP1L1, EBF1, AFAP1, FSTL5, RELN, BCAN, SERPINA1, MAEL, PKN2, CTNND1, MTRF1, PKHD1, SCN3A, CGB1, NLRP2, PRDM15, GAREM1, PITPNM1, SLC6A12, APCS, BCL6B,
KASH5, NTF4, MARS2, CAPSL, SAMD9, GABRA1, BTN3A2, APLP1, HLA-C, ANKRD36C, RFX6, CES5A, DNAAF1, LARS1, GIMAP4, MUC12, LIN54, ADGRL4, DNAJB1, MRPS18B, CMTM5, PCDHGA6, NPRL2, DYNC1LI1, MC3R,
KCNK1, MTA1, IRX2, CCNYL2, ZNF311, CEP295, SLC9B1, MCF2, BIRC6, CT47B1, D2HGDH, IL31RA, DENND4C, MUC20, MKRN1, MUC6, HSDL1, HUS1, PNPT1, LGSN, RRBP1, OR6B1, ENTPD2, SLC25A10, ZNF600,
ZC3HC1, PRIM1, USP43, UBR4, COL22A1, CACNA1S, ZFPL1, E2F8, QRFPR, SLC25A20, FBXL13, HACE1, SFTPC, ADAM33, FAT3, ASTN1, KMT2D, TLE3, IRAK1BP1, KCNK18, PDE6B, MYT1L, TXLNB, KIF18A, CPNE6,
UNKL, HPS6, WRN, MLLT6, NLGN4X, SAMD9L, TGFBR3, CALN1, TRPV5, FBN3, GRIK1, KCNAB2, TERF2IP, LAMA1, PKP4, EPB41L3, PEDS1-UBE2V1, SERPINB3, HOXD12, APOB, TRIM56, TNN, DEFB113, AUTS2, EYA4,
GSTZ1, DMRTC2, EP300, AP1G1, PSG6, ALAS2, ZFP14, UBXN10, IGF2-AS, CLIP2, CHMP2B, MTIF2, CCDC141, SPAG17, LMBRD2, PAXBP1, ZIM2, PATJ, DNAH7, ZNF682, PDE7B, COL11A1, CHRNB4, LEPR, MYO1E,
LMO7, ADTRP, OR4X2, WDR25, FYN, CCDC93, PEX16, KNL1, ANKMY2, KATNIP, CCDC88A, PCLO, REV3L, MTMR3, NBPF10, ACE, PPP1R1C, GUCA1B, ZPBP, TRIM64C, GBA1LP, UNC80, UTP23, NUP160, LNX1,
ALK, TAC4, BTNL9, OR13C2, BRCA2, ZNF676, KRT39, AHNAK2, NAALADL2, UGT2B11, GRIA4, OR52E4, PPIB, SYNM, KALRN, TENM2, ACOXL, ADAMTS13, POGLUT3, ARHGEF33, RPS3, MAP3K2, RPRML, SLC1A6, LILRB2,
SPAG9, PDXDC1, ARHGAP35, CTSB, PER1, MACF1, CD5L, TOPORS, CCDC9, WDR17, RASGEF1A, CLEC1B, HAP1, KCNJ13, OR6P1, ZC3HAV1, RTL8C, VWF, VCAN, PLEKHA6, TMPPE, LPIN1, FNDC8, DOCK5, KIF19,
PBLD, ODAD2, ZC2HC1B, EML5, FGL1, RYR3, DSC1, OR1A1, ZNF14, HSPA1L, MLH1, KIAA1671, SH3BP2, GBF1, VTA1, RLF, TRIM55, SEC16A, ATPSCKMT, DYNC2H1, H1-3, MROH2B, MTRR, ZMYND12, CDHR2,
AKNA, TRIM8, PCM1, SETD2, WNT7B, KLKB1, RBM23, EIF2AK1, CCDC169, USP24, PLEKHG1, G2E3, CHRNA5
